microRNA set: ENTPD4
Species: Homo sapiens
Database: miEAA, miRTarBase mature

microRNAs (68):
- hsa-let-7b-5p
- hsa-miR-106a-5p
- hsa-miR-106b-5p
- hsa-miR-1207-3p
- hsa-miR-122-5p
- hsa-miR-1234-3p
- hsa-miR-150-5p
- hsa-miR-17-5p
- hsa-miR-186-3p
- hsa-miR-1976
- hsa-miR-20a-5p
- hsa-miR-20b-5p
- hsa-miR-222-5p
- hsa-miR-302a-3p
- hsa-miR-302b-3p
- hsa-miR-302c-3p
- hsa-miR-302d-3p
- hsa-miR-302e
- hsa-miR-30a-3p
- hsa-miR-30d-3p
- hsa-miR-30e-3p
- hsa-miR-3126-5p
- hsa-miR-3135b
- hsa-miR-323a-5p
- hsa-miR-335-3p
- hsa-miR-335-5p
- hsa-miR-3649
- hsa-miR-3688-5p
- hsa-miR-372-3p
- hsa-miR-373-3p
- hsa-miR-378a-5p
- hsa-miR-433-3p
- hsa-miR-4454
- hsa-miR-4456
- hsa-miR-4707-3p
- hsa-miR-484
- hsa-miR-519d-3p
- hsa-miR-520a-3p
- hsa-miR-520b-3p
- hsa-miR-520c-3p
- hsa-miR-520d-3p
- hsa-miR-520e-3p
- hsa-miR-520g-3p
- hsa-miR-520h
- hsa-miR-526b-3p
- hsa-miR-548a-3p
- hsa-miR-548ar-3p
- hsa-miR-548az-3p
- hsa-miR-548e-3p
- hsa-miR-548f-3p
- hsa-miR-5690
- hsa-miR-582-3p
- hsa-miR-583
- hsa-miR-595
- hsa-miR-6081
- hsa-miR-644a
- hsa-miR-6513-3p
- hsa-miR-6778-3p
- hsa-miR-6787-3p
- hsa-miR-6790-3p
- hsa-miR-6800-3p
- hsa-miR-6821-3p
- hsa-miR-6873-5p
- hsa-miR-6875-5p
- hsa-miR-7107-5p
- hsa-miR-876-3p
- hsa-miR-891a-3p
- hsa-miR-93-5p
